Organism: Homo sapiens
Source: Harmonizome dataset GeneRIF Biological Term Annotations
Set type: biological term
Association: gene-biological term associations from literature-supported statements describing functions of genes
Measurement: association by literature curation

Genes (12):
APP, BSG, CDC73, DRD4, IDH1, MEN1, MMP2, NCF2, RET, SQSTM1, SSTR4, TARDBP

Gene list: teh
